Organism: Mus musculus
Source: Enrichr library MGI Mammalian Phenotype 2017
Set type: genes associated with a phenotype

Genes (14):
- Bmp5 (bone morphogenetic protein 5)
- Foxc1 (forkhead box C1)
- Hoxa5 (homeobox A5)
- Tbx1 (T-box 1)
- Rarg (retinoic acid receptor, gamma)
- Rspo2 (R-spondin 2)
- Aldh1a2 (aldehyde dehydrogenase family 1, subfamily A2)
- Bmp7 (bone morphogenetic protein 7)
- Rara (retinoic acid receptor, alpha)
- Chrd (chordin)
- Fgfrl1 (fibroblast growth factor receptor-like 1)
- Zic3 (zinc finger protein of the cerebellum 3)
- Hoxa3 (homeobox A3)
- Bmper (BMP-binding endothelial regulator)

Gene set: MP:0002258 abnormal cricoid cartilage morphology
